# MP_ARRHYTHMIC_CIRCADIAN_BEHAVIOR_PERSISTENCE

Organism: Mus musculus
Source: MSigDB 2026.2.Mm, Mammalian Phenotype Ontology

loss of a behavioral rhythmic pattern upon removal of time cues

Members (9):
Vipr2 Bmal1 Clock Zfhx3 Per1 Per2 Prokr2 Vip Id2

Exact source: MP:0020472
